B cells, Placentas
Homo sapiens, singleCellBase

Papers: Single cell transcriptional signatures of the Human placenta in term and preterm parturition
Tissue: Placentas

Markers, PMID 31829938 (1):
- CD79A (CD79a molecule)
